Phenotype: abnormal kidney collecting duct intercalated cell morphology
Species: Mus musculus
Database: Mouse Genome Informatics, Mammalian Phenotype annotations of single-gene genotypes
Description: any structural anomaly of any of the functionally distinct subtypes of cells (alpha or beta) found on the kidney collecting duct epithelium that regulate acid-base homeostasis and play an important role in the kidney's response to acidosis and alkalosis; alpha-intercalated cells secrete acid whereas beta-intercalated cells secrete base; metabolic acidosis results in the conversion of beta- cells to alpha-intercalated cells giving the kidney a greater ability to secrete protons and return pH to the normal range
Identifier: MP:0011754
Parent terms: is a abnormal kidney collecting duct epithelium morphology

Genes whose perturbation gives this phenotype (2):
- Ca2 (carbonic anhydrase 2): Car2<tm1(KOMP)Vlcg>/Car2<tm1(KOMP)Vlcg> PMID:25143453
- Tfcp2l1 (transcription factor CP2-like 1): Tfcp2l1<Gt(pLSABetageo)1Sjt>/Tfcp2l1<Gt(pLSABetageo)1Sjt> PMID:17079272
